# alpha-2-plasmin inhibitor deficiency

Organism: Homo sapiens
Source: Rat Genome Database disease ontology annotations
Evidence codes: EXP inferred from experiment; IAGP association of genotype and phenotype; ISS sequence or structural similarity

A hemorrhagic disease that has material basis in mutation in the PLI gene. It is characterized by a hemorrhagic tendency presenting from childhood with prolonged bleeding and ecchymoses following minor trauma and spontaneous bleeding episodes.

Genes annotated directly (1):
- SERPINF2 (serpin family F member 2): EXP from CTD; IAGP from ClinVar; IAGP from OMIM; 3 more

Identifier: DOID:0060601
Synonyms: antiplasmin deficiency; anti-plasmin deficiency, congenital; antiplasmin deficiency, congenital; plasmin inhibitor deficiency; SERPINF2-related condition
Parent terms: is a autosomal recessive disease; is a hemorrhagic disease
